Relations of Homo sapiens HENMT1 in curated interaction databases, through Pathway Commons

HENMT1 interacts with CCDC74B (IntAct/BioGRID) [PMID 32296183]; INCA1 (IntAct/BioGRID) [PMID 32296183]; KIF3A (IntAct/BioGRID) [PMID 28514442, 33961781]; MTHFD2L (IntAct/BioGRID) [PMID 28514442, 33961781]; PECR (IntAct/BioGRID) [PMID 28514442, 33961781]; RAD51C (IntAct/BioGRID) [PMID 28514442]; SBF1 (IntAct/BioGRID) [PMID 28514442, 33961781]; SNX2 (IntAct/BioGRID) [PMID 28514442, 33961781]; SNX6 (IntAct/BioGRID) [PMID 28514442, 33961781]; TRAF2 (IntAct/BioGRID) [PMID 25416956]; TXLNA (IntAct/BioGRID) [PMID 28514442].